Paralithodes camtschaticus: curated Gene Ontology annotations
Source: UniProt-GOA
Evidence codes: IDA direct assay

defense response to Gram-positive bacterium (biological process, GO:0050830)
- A0A2I8B352 (Paralithocin 2): involved in, IDA in interaction with taxon 1718 PMID:29338238; involved in, IDA in interaction with taxon 2750 PMID:29338238; involved in, IDA in interaction with taxon 2748 PMID:29338238
- A0A2I8B346 (Paralithocin 1): involved in, IDA in interaction with taxon 1718 PMID:29338238; involved in, IDA in interaction with taxon 2751 PMID:29338238; involved in, IDA in interaction with taxon 2750 PMID:29338238
- A0A2I8B353 (Paralithocin 3): involved in, IDA in interaction with taxon 1718 PMID:29338238; involved in, IDA in interaction with taxon 2751 PMID:29338238; involved in, IDA in interaction with taxon 2752 PMID:29338238

killing of cells of another organism (biological process, GO:0031640)
- A0A2I8B352: involved in, IDA in interaction with taxon 1718 PMID:29338238; involved in, IDA in interaction with taxon 2750 PMID:29338238; involved in, IDA in interaction with taxon 2748 PMID:29338238
- A0A2I8B346: involved in, IDA in interaction with taxon 1718 PMID:29338238; involved in, IDA in interaction with taxon 2751 PMID:29338238; involved in, IDA in interaction with taxon 2750 PMID:29338238
- A0A2I8B353: involved in, IDA in interaction with taxon 1718 PMID:29338238; involved in, IDA in interaction with taxon 2751 PMID:29338238; involved in, IDA in interaction with taxon 2752 PMID:29338238
